Organism: Homo sapiens
Source: Enrichr library Rummagene signatures
Set type: gene sets mined from supplementary tables of open-access papers
Resource: https://rummagene.com/

Labelled up (184):
ACYP1, AKAP12, AREG, ARF3, ARIH1, ATF3, ATOX1, B2M, B4GALT5, BIK, BTG1, CAMLG, CAPNS1, CCNI, CD151, CD59, CD81, CDA, CDK6, CDKN1A, CEBPB, CERS2, CHCHD10, CHST15, CLDN7,
CLEC11A, COMMD6, CPA4, CST3, CTBP2, CTDNEP1, CUX1, CXCL16, CYSTM1, DBNDD2, DSG2, DUSP4, DUSP5, DVL1, DVL1P1, DYNC1H1, ERICH1, ESYT2, FBXO2, FHL2, FOXO3, FXYD5, GABARAPL2, GADD45A, GDF15,
GNAS, GPRC5A, H1-2, H2BC13, HERC2, HINT1, IER3, IFI27, IFI27L1, IFI27L2, IFITM2, IFITM3, IL18, IRAK1, ISG15, ITPR3, JUND, KDSR, KHNYN, KIF1C, KLK7, KLK8, KRT19, LUZP1, MAMDC2,
MAN1A2, MAP1LC3B, MAP1LC3B2, MAP4K4, MCFD2, METTL27, MIMS2, MKNK2, MRPL33, MSANTD3, MSX1, MT1X, MT2A, MYH9, MYO6, NBDY, NCOR2, NDUFB1, NEK9, NFE2L1, NPC2, NPDC1, NR2F2, NSMF, OCIAD2,
OPTN, ORMDL2, PCBP1, PDLIM1, PEA15, PERP, PHF23, PINK1, PITPNA, PLCD3, PLEC, PMAIP1, POLD4, PPIC, PPP2R2A, PRSS1, PRSS2, PRSS3, PRSS3P2, PSMG4, RABAC1, RALBP1, RB1CC1, RBP1, REEP5,
RFLNB, RGS10, RNASEK, RNF181, ROMO1, RPL34, RPL36A, RPS12, RPS21, RPS27, RRBP1, RTN4, RUSC1, S100A10, S100A11, S100A14, S100A2, S100A6, SAMD4B, SAT1, SELENOM, SERF1A, SERF1B, SERPINB1, SERPINB5,
SERTAD2, SFN, SMIM26, SMURF2, SOX9, SPTBN1, SSR4, TAF10, TBC1D1, TIMP1, TIMP2, TJP1, TLE5, TMEM205, TMEM256, TMEM59, TPT1, TPT1P8, TRIM25, TRIM7, TRIP6, UBA1, UBE2R2, UBL5, UQCC5,
USP36, VAMP2, VAMP8, WASF2, WBP4, YBX1, YIPF3, ZMAT2, ZNF664

Set: PMC10015890-ADVS-10-2204177-s003.xlsx-NvsP Up-239 DEGs
Study: PMC10015890
